Organism: Homo sapiens
Source: Rat Genome Database disease ontology annotations
Evidence codes: EXP inferred from experiment; IAGP association of genotype and phenotype

Genes annotated directly (1):
- ACTC1 (actin alpha cardiac muscle 1): EXP from CTD; IAGP from OMIM; IAGP from ClinVar PMID:18458017; 1 more

Disease: atrial heart septal defect 5
An atrial heart septal defect type 5 that has material basis in heterozygous mutation in the ACTC1 gene on chromosome 15q14.
Identifier: DOID:0110110
Synonyms: ASD5; atrial septal defect 5
Parent terms: is a autosomal dominant disease; is a atrial heart septal defect
